Organism: Homo sapiens
Source: Enrichr library Rummagene signatures
Set type: gene sets mined from supplementary tables of open-access papers
Resource: https://rummagene.com/

Labelled up (281):
ABCC1, ABR, ACACA, ACP6, ADAMTS6, ADARB1, ADPGK, AHI1, AHNAK2, AKNAD1, ALMS1, ANKAR, ANKRD11, ANO5, AP4S1, APBB1IP, ARHGEF10, ARHGEF19, ARID4A, ARPIN, ASB3, ATOX1, ATP13A1, ATP2A2, ATP5MC1,
ATP6V1C1, AURKB, BAZ1B, BCAT2, BCL7A, BICD2, BNIP3L, BRCA2, BRWD1, BRWD3, C2CD2, CACNA1C, CAPN2, CAPRIN1, CCNYL1, CCNYL2, CCNYL3, CCT5, CD40, CDC40, CDC42BPB, CDCA5, CDIN1, CDK17, CES2,
CHAF1A, CLK3, CLSPN, CMSS1, CNN3, COG5, CSNK1G1, CUL4A, DAZAP1, DCTN4, DDX55, DENND5A, DLG1, DNAJC11, DNPH1, DOCK1, DOP1B, DTNB, DYNC2I1, E2F2, EDA2R, EDC3, EFTUD2, ELF2, EML1,
EPB41, EPS15L1, ESYT2, EVA1C, FABP6, FAM107B, FAM193B, FANCA, FBLIM1, FBXL18, FBXL5, FLOT2, GLUL, GNB1, GNB1L, GPHN, GPR75-ASB3, GRHPR, GRM4, GRWD1, GTF3C1, HABP4, HACE1, HELQ, HNRNPH3,
HTT, ICAM1, IFNLR1, ITFG2, ITGB7, JADE3, JUP, KANK2, KATNAL1, KEAP1, KIAA1549L, KIF18B, KLHL20, KLHL25, KPNB1, KRABD5, LAPTM4A, LRBA, LRIG1, LTBP4, MAGEA1, MAGEA10, MAGEA11, MAGEA12, MAGEA2,
MAGEA2B, MAGEA3, MAGEA4, MAGEA6, MAGEA8, MAGEA9, MAGEA9B, MAP4K1, MAPKBP1, MCM9, MED1, MET, MGLL, MIB1, MINK1, MLF2, MLH3, MRPS24, MRPS35, MT-ND5, MTERF4, MTO1, MYL9, N4BP1, NAA15,
NDC80, NDUFS3, NFU1, NHSL1, NMRAL1, NOX4, NPAS2, NRIP1, NRXN3, NSMCE2, NSUN2, PARN, PARP4, PDE4D, PDPN, PGS1, PHGDH, PHRF1, PLCL2, POLA2, POLB, POLG2, POLQ, PPARGC1B, PPP1R12A,
PPT1, PPWD1, PREX1, PRKCB, PRKCE, PRKDC, PRPSAP2, PRRC2B, PTGES3, PTK2, PTPRU, PUM3, R3HDM1, RALGPS1, RAN, RBCK1, RBM26, RBPMS2, RDH11, RERE, REV1, RFX3, RFX8, RIF1, RIMS2,
RNF121, RNF213, RPL27A, RPL39, RPLP1, RPS14, RTEL1, RTN1, RXRA, SATB2, SCARA3, SCN8A, SENP2, SENP5, SERAC1, SETD2, SETDB2, SHC3, SLC4A7, SMAD2, SMAD7, SMARCC1, SMARCC2, SMG5, SMURF2,
SNRPN, SNURF, SNX9, SS18, SSBP3, STIM1, SULT1A1, SULT1A2, SULT1A3, SULT1A4, TATDN3, TERF2, TET3, TFG, THEMIS2, TMEM165, TMEM245, TMTC2, TNC, TP63, TRIM2, TRIM28, TRIP12, TSG101, TSLIG3A,
TTLL5, TUBGCP5, UBA52, UBA7, UBAP2, UBC, UBQLN1, UBR5, UBXN6, UCP2, UGGT2, USP36, USP9Y, VAT1L, VIRMA, VPS18, WDFY1, WSB1, XPR1, XXYLT1, ZBTB25, ZC3H13, ZC3HC1, ZCCHC7, ZNF236,
ZNF267, ZNF292, ZNF638, ZNF836, ZNF841, ZZEF1

Gene set: PMC7221502-bgz154 Suppl Supplementary Data 2.Xls-Up And down-Unnamed 13
Study: PMC7221502
